Set: Fully completed fitness test 6020 1
Species: Homo sapiens
Database: Enrichr library UK Biobank GWAS v1
Set type: genes mapped to variants associated with a trait
Resource: https://www.ukbiobank.ac.uk/tag/gwas/

Genes (15):
- DACH1 (dachshund family transcription factor 1)
- ENOX2 (ecto-NOX disulfide-thiol exchanger 2)
- KIF1B (kinesin family member 1B)
- LYSMD4 (LysM domain containing 4)
- MAGEA8 (MAGE family member A8)
- MAOB (monoamine oxidase B)
- NELL1 (neural EGFL like 1)
- NFIB (nuclear factor I B)
- NOS1AP (nitric oxide synthase 1 adaptor protein)
- OR13H1 (olfactory receptor family 13 subfamily H member 1)
- SLC39A10 (solute carrier family 39 member 10)
- SOS1 (SOS Ras/Rac guanine nucleotide exchange factor 1)
- SPATA6 (spermatogenesis associated 6)
- TAFA5 (TAFA chemokine like family member 5)
- ZIC1 (Zic family zinc finger 1)
